TATDN1 (Homo sapiens): relations recorded in curated interaction databases

TATDN1 interacts with ALDH1B1 (BioGRID) [PMID 22863883]; ARFGAP2 (BioGRID) [PMID 26344197]; ATIC (BioGRID) [PMID 22863883]; CAPN2 (BioGRID) [PMID 22863883]; CCT2 (BioGRID) [PMID 33961781]; CCT3 (BioGRID) [PMID 33961781]; CCT5 (BioGRID) [PMID 33961781]; CCT7 (BioGRID) [PMID 33961781]; CFB (BioGRID) [PMID 35831314]; CMPK1 (BioGRID) [PMID 26344197]; ECPAS (BioGRID) [PMID 26344197]; FBXO17 (BioGRID) [PMID 33961781]; FH (BioGRID) [PMID 22863883]; GART (BioGRID) [PMID 26344197]; GMDS (BioGRID) [PMID 22863883]; HEXB (BioGRID) [PMID 22863883]; HIP1R (BioGRID) [PMID 26344197]; HNRNPH1 (BioGRID) [PMID 26760575]; HNRNPL (BioGRID) [PMID 28611215]; HSD17B6 (IntAct/BioGRID) [PMID 26186194, 28514442, 33961781]; HSPB2 (IntAct/BioGRID) [PMID 26465331]; IL12RB1 (BioGRID) [PMID 33961781]; IRF2BP1 (BioGRID) [PMID 26344197]; LONP1 (BioGRID) [PMID 26344197]; MSN (BioGRID) [PMID 22863883].
TATDN1 interacts with NAE1 (BioGRID) [PMID 22863883]; NSFL1C (BioGRID) [PMID 22863883]; PAFAH1B1 (BioGRID) [PMID 22863883]; PAFAH1B2 (BioGRID) [PMID 22863883]; PAPSS1 (BioGRID) [PMID 22863883]; PDCD10 (BioGRID) [PMID 22863883]; PDCL3 (BioGRID) [PMID 33961781]; PDIA4 (BioGRID) [PMID 22863883]; PDSS1 (BioGRID) [PMID 33961781]; PHKA1 (BioGRID) [PMID 22863883]; PIGR (BioGRID) [PMID 34638806]; PLPBP (BioGRID) [PMID 22863883]; PPP1R2 (BioGRID) [PMID 22863883]; PPP5C (BioGRID) [PMID 26344197]; PSPC1 (BioGRID) [PMID 26344197]; PTMA (BioGRID) [PMID 22863883]; RAP1GDS1 (BioGRID) [PMID 22863883]; SH3PXD2B (BioGRID) [PMID 26344197]; TAFAZZIN (BioGRID) [PMID 33961781]; TRIM67 (BioGRID) [PMID 36215168]; TRMU (BioGRID) [PMID 33961781]; TSG101 (BioGRID) [PMID 26344197]; UBE2I (BioGRID) [PMID 26344197]; UBE2K (BioGRID) [PMID 35831314]; UBR7 (BioGRID) [PMID 22863883].
TATDN1 interacts with USP8 (BioGRID) [PMID 26344197]; WARS1 (BioGRID) [PMID 26344197]; XAF1 (BioGRID) [PMID 33961781]; YARS1 (BioGRID) [PMID 26344197].